pantothenate kinase-associated neurodegeneration
Xenopus laevis, Alliance of Genome Resources disease annotations

A neurodegeneration with brain iron accumulation that has material basis in autosomal recessive inheritance of mutation in the PANK2 gene on chromosome 20p13.

Identifier: DOID:3981
Synonyms: brain iron accumulation type I syndrome; Hallervorden Spatz disease; Hallervorden Spatz syndrome; Harp Syndrome; Hypoprebetalipoproteinemia, Acanthocytosis, Retinitis Pigmentosa, and Pallidal Degeneration; juvenile-onset neuroaxonal dystrophies
Parent terms: is a autosomal recessive disease; is a neurodegeneration with brain iron accumulation; is a movement disease; is a basal ganglia disease; is a Nervous System Heredodegenerative Disorders
Evidence codes: IEA electronic annotation

Associated genes (7):
- pank2.L (pantothenate kinase 2 L homeolog): implicated via orthology, IEA based on PANK2 (Hsa)
- snca.L (synuclein alpha L homeolog): marker via orthology, IEA based on SNCA (Hsa)
- snca.S (synuclein alpha S homeolog): marker via orthology, IEA based on SNCA (Hsa)
- sncb.L (synuclein beta L homeolog): marker via orthology, IEA based on SNCB (Hsa)
- sncb.S (synuclein beta S homeolog): marker via orthology, IEA based on SNCB (Hsa)
- sncg.L (synuclein gamma L homeolog): marker via orthology, IEA based on SNCG (Hsa)
- sncg.S (synuclein gamma S homeolog): marker via orthology, IEA based on SNCG (Hsa)
